CMG complex
Saccharomyces cerevisiae S288C, Gene Ontology annotations

A protein complex that contains the GINS complex, Cdc45p, and the heterohexameric MCM complex, and that is involved in unwinding DNA during replication.

Identifier: GO:0071162
Synonyms: unwindosome
Parent terms: is a DNA replication preinitiation complex; part of nuclear chromosome
Aspect: cellular component
Evidence codes: IBA biological aspect of ancestor; IDA direct assay; IEA electronic annotation; IPI physical interaction

Genes annotated directly (11):
- CDC45 (DNA replication initiation factor CDC45): part of, IDA PMID:26524492; IPI PMID:26854665
- MCM2 (MCM DNA helicase complex subunit MCM2): part of, IDA PMID:26524492; IPI PMID:26854665; IEA
- MCM3 (MCM DNA helicase complex subunit MCM3): part of, IDA PMID:26524492; IPI PMID:26854665; IEA
- MCM4 (MCM DNA helicase complex subunit MCM4): part of, IDA PMID:26524492; IPI PMID:26854665; IEA
- MCM5 (MCM DNA helicase complex subunit MCM5): part of, IDA PMID:26524492; IPI PMID:26854665; IEA
- MCM6 (MCM DNA helicase complex subunit MCM6): part of, IDA PMID:26524492; IPI PMID:26854665; IEA
- MCM7 (DNA replication licensing factor MCM7): part of, IDA PMID:26524492; IPI PMID:26854665; IEA
- PSF1 (DNA replication protein PSF1): part of, IDA PMID:26524492; IPI PMID:26854665; IBA
- PSF2 (DNA replication protein PSF2): part of, IDA PMID:26524492; IPI PMID:26854665
- PSF3 (DNA replication protein PSF3): part of, IDA PMID:26524492; IPI PMID:26854665
- SLD5 (DNA replication protein SLD5): part of, IDA PMID:26524492; IPI PMID:26854665
